Organism: Gallus gallus
Source: Gene Ontology annotations
Aspect: biological process
Evidence codes: IEA electronic annotation

Genes annotated directly: involved in, IEA (4):
- LOC121107542 (death effector domain-containing protein)
- MAPK3 (mitogen-activated protein kinase 3)
- NR0B1 (nuclear receptor subfamily 0 group B member 1)
- MKKS (MKKS centrosomal shuttling protein)

Further genes annotated to more specific terms (243):
A0A3Q2UBU5, A0A8V0X2W5, A0A8V0XLS7, A0A8V0ZJ05, A0A8V0ZSY5, A0A8V1A4K2, A0A8V1ADX9, ABHD2, ACRBP, ADAM20, ADAM20L, ADAM32, ADAM32L1, ADAM32L2, ADGB, ADGRG1, ADGRG2, AGFG1, ALKBH5, AMBRA1, AMH, AR, ARMC2, ASZ1, ATVR1,
BCL6, BOLL, C18orf63, C1HXORF59, CBX2, CCDC146, CCDC28A, CCDC34, CCDC42, CDYL, CEBPB, CEP131, CEP57, CFAP20, CFAP206, CFAP43, CFAP44, CFAP54, CFAP58, CFAP61, CFAP65, CFAP97D1, CFTR, CHD5, CHD7,
CLOCK, CRTAP, CTCF, CUL4A, CYP19A1, DCAF13, DDX4, DHX36, DMC1, DMRT1, DMRT2, DMRTA2, DMRTB1, DNAH1, DNAH12, DNAH3, DNALI1, DRC7, DSP, DZIP1, EIF2B2, EIF2B4, EIF2B5, FBXO47, FGF8,
FGF9, FKBP6, FSHB, FSHR, FXR1, FZD4, GABRB3, GATA3, GATA4, GATA6, GH, GMCL1, HERC4, HERPUD2, HINTLA10, HORMAD1, HSF2BP, HSF5, HSPA2, HSPB11, HYAL3, IFT20, IFT27, IFT81, IFTAP,
INHBA, IQCG, IRX5, JAG2, KATNAL1, KDM2B, KIT, KMT2D, LEP, LGR4, LHCGR, LHFPL2, LHX1, LOC121106513, LOC121107539, LOC422895, LOC425470, LRGUK, LRP2, LRRC46, LRRC6, LRRC8A, M1AP, MAATS1, MAEL,
MAMLD1, MEA1, MEI4, MEIG1, MEIOC, METTL14, MFSD14A, MIR455, MNS1, MOS, MOV10L1, MYCBP, MYCBPAP, NAIF1, NANOS1, NANOS3, NICOL1, NKX3-1, NME5, NPM2, NPPC, NPR2, NR2F2, NR5A1, NRIP1,
NUP107, P15340, PAFAH1B2, PCK1, PCK2, PDCL2, PIWIL1, PKD1, PLD6, PLN, PNLDC1, PRMT7, PUM1, PYGO1, QSOX2, RAB24, RACGAP1, RARA, RBM46, RBP4, RBX1, REC114, RFX2, RHBDD1, RNF8,
RSBN1, RSPH1, SALL1, SASS6, SEC23IP, SIX5, SLC19A2, SLC26A3, SLC9A8, SLIT2, SLIT3, SNRPA1, SOX30, SOX9, SPACA1, SPAG17, SPATA16, SPATA6, SPEF2, SPMIP7, SRD5A2, STAU1, STAU2, STRA6, STRA8,
SYCE3, SYCP3, TBX3, TCF21, TCFL5, TDRD1, TDRD5, TDRD7, TDRD9, TDRKH, TDRP, TESMIN, TFAP2C, TGFB1, TGFB2, TMEM203, TPGS1, TRIP13, TSSK3, TSSK6, TSSK6L, TTC12, TTLL1, TTLL5, TTR,
VPS13B, VPS54, WASHC5, WT1, XRN2, YTHDC2, YTHDF2, YY2, ZAR1, ZAR1L, ZC3H14, ZDBF2, ZDHHC5, ZMYND12, ZP3, ZP3L2, ZPBP1, ZPBP2

GO term: developmental process involved in reproduction
A developmental process in which a progressive change in the state of some part of an organism, germline or somatic, specifically contributes to its ability to form offspring.
Identifier: GO:0003006
Parent terms: is a reproductive process; is a developmental process
Child terms with annotated genes: ovarian follicle atresia (2); oocyte growth (4); oocyte maturation (8); acrosome assembly (15); Mullerian duct regression (1); germ cell development (117); spermatogenesis (151); sperm axoneme assembly (24); sperm individualization (1); oocyte construction (6); oocyte axis specification (6); sex determination (5); sex differentiation (66); oocyte differentiation (21); eggshell formation (2); genitalia morphogenesis (1); oviduct epithelium development (1); development of primary sexual characteristics (56); sperm capacitation (5); spermatid differentiation (76); reproductive structure development (60); Sertoli cell differentiation (2); Sertoli cell fate commitment (1); paramesonephric duct development (2); sperm flagellum assembly (30)
